GO term: protein localization to secretory granule
Species: Danio rerio
Database: Gene Ontology annotations
Description: A process in which a protein is transported to, or maintained in, a location within a secretory granule.
Identifier: GO:0033366
Synonyms: protein localisation in secretory granule; protein localization in secretory granule
Parent terms: is a protein localization to organelle
Child terms with annotated genes: protein localization to mast cell secretory granule (1); protein localization to T cell secretory granule (1)
Aspect: biological process
Evidence codes: IBA biological aspect of ancestor

Genes annotated directly (1):
- scg3 (secretogranin III): involved in, IBA

Further genes annotated to more specific terms (1):
- srgn (serglycin)
